Set: FCN3
Species: Homo sapiens
Database: Harmonizome dataset Pathway Commons Protein-Protein Interactions
Description: ficolin (collagen/fibrinogen domain containing) 3. Ficolins are a group of proteins which consist of a collagen-like domain and a fibrinogen-like domain. In human serum, there are two types of ficolins, both of which have lectin activity. The protein encoded by this gene is a thermolabile beta-2-macroglycoprotein found in all human serum and is a member of the ficolin/opsonin p35 lectin family. The protein, which was initially identified based on its reactivity with sera from patients with systemic lupus erythematosus, has been shown to have a calcium-independent lectin activity. The protein can activate the complement pathway in association with MASPs and sMAP, thereby aiding in host defense through the activation of the lectin pathway. Alternative splicing occurs at this locus and two variants, each encoding a distinct isoform, have been identified. [provided by RefSeq, Jul 2008] (NCBI Entrez Gene Database, 8547)
Link: http://www.ncbi.nlm.nih.gov/gene/8547
Set type: interacting protein
Association: protein-protein associations from low-throughput or high-throughput protein-protein interaction data
Measurement: association by data aggregation

Genes (20):
- MASP1 (MBL associated serine protease 1)
- CACNA2D2 (calcium voltage-gated channel auxiliary subunit alpha2delta 2)
- GNAI2 (G protein subunit alpha i2)
- SLC24A5 (solute carrier family 24 member 5)
- CACNA1D (calcium voltage-gated channel subunit alpha1 D)
- SLC8A2 (solute carrier family 8 member A2)
- CACNA1C (calcium voltage-gated channel subunit alpha1 C)
- C2 (complement C2)
- C4B (complement C4B (Chido/Rodgers blood group))
- MASP2 (MBL associated serine protease 2)
- SLC24A1 (solute carrier family 24 member 1)
- SLC24A4 (solute carrier family 24 member 4)
- SLC24A2 (solute carrier family 24 member 2)
- CACNB2 (calcium voltage-gated channel auxiliary subunit beta 2)
- CACNB3 (calcium voltage-gated channel auxiliary subunit beta 3)
- SLC8A1 (solute carrier family 8 member A1)
- C4A (complement C4A (Chido/Rodgers blood group))
- GNAI1 (G protein subunit alpha i1)
- SLC8A3 (solute carrier family 8 member A3)
- SLC24A3 (solute carrier family 24 member 3)
